# Flatfoot

Organism: Homo sapiens
Source: DisGeNET, all sources
Class: Anatomical Abnormality

Score 0.3 or more (1):
HOXD10

Score 0.1 to 0.3 (282):
ELN, AUTS2, ABL1, ACTA2, AEBP1, AGA, AGTR2, AHCY, ATP6V1B2, ATP6V1E1, ATP7A, ATR, ATRX, BCR, BRCA1, BRCA2, CACNA1A, CAPN1, CTSC, CHAT, CLCN4, COL1A1, COL1A2, COL2A1, COL5A1,
COL5A2, COL6A1, COL6A2, COL6A3, COL12A1, CPT2, CREBBP, CRKL, DCC, DLG3, DMD, DPAGT1, DUSP6, EP300, ERCC4, EXT2, FANCA, FANCC, FANCD2, FANCE, ACSL4, BPTF, FANCB, FANCF, FANCG,
FBN1, FGD1, FGF8, FGFR1, FOXG1, FOXE3, FLI1, FLII, FLNA, FLNB, FMR1, FN1, MTOR, GABRD, GABRG2, GARS1, GATA4, GDI1, GFPT1, GLI3, GRIA3, GRIN2D, GRM1, GTF2I, HCFC1,
HNRNPH2, HSPG2, ANOS1, KCNH1, KIF22, LIFR, LIMK1, LMNA, LMX1B, LOX, SMAD3, MAT2A, MECP2, MGAT2, MMP2, MYH7, MYH11, MYLK, NONO, PAK3, CHMP1A, PEX1, PEX6, PLOD1, PMM2,
PRKG1, MAPK1, PTCH1, PURA, PYCR1, RAD51, RAD51C, RFC2, RPS6KA3, RYR1, SALL1, SARS1, SBF1, SCN1A, SCN1B, SCN2A, SCN9A, SKI, SLC16A2, SOX10, SYP, TACR3, TCF4, TGFB1, TGFB2,
TGFB3, TGFBR1, TGFBR2, TSPAN7, TPM2, TPM3, TRIO, TRPS1, TTN, UBE2A, UCHL1, VLDLR, CLIP2, XRCC2, ZNF711, ZNF41, ZNF148, ALMS1, RAB7A, MFAP5, GAN, GDF5, USP9X, CUL4B, OFD1,
CDK10, CCNK, HESX1, FGF17, HERC1, BAZ1B, AIFM1, AP4M1, CRLF1, TRIP4, EFTUD2, LONP1, HS6ST1, ARHGEF6, CHST3, TBX4, GTF2IRD1, FRMPD4, CUL7, AMMECR1, MED12, SCO2, HUWE1, ATP6AP2, SEMA3A,
MAD2L2, SEC23A, DEAF1, AP4B1, STAG2, RAI1, TLK2, MID2, PRDM5, IL1RAPL1, AP4S1, B4GALT7, PUF60, CNKSR2, DHX30, IQSEC2, PHF8, EXOC6B, MED13L, ADNP, AP4E1, ATP6V0A2, FLRT3, FTSJ1, RAB3GAP2,
NSMF, B3GAT3, BSCL2, TBL2, UBE2T, ANKRD11, GMPPB, ZDHHC9, RLIM, DACT1, DPM3, RIN2, IL17RD, PHIP, FKBP14, FANCL, RFWD3, FANCI, SLC29A3, CHD7, PACS1, IARS2, WDR11, HDAC8, SALL4,
SELENON, CHD8, FANCM, WDR19, TRPV4, PROK2, PIEZO2, STEEP1, XYLT1, XYLT2, NSD1, SIL1, REEP1, UPF3B, PALB2, EHMT1, ALG13, PYROXD1, FBXO11, ASXL3, TRIM8, SPRY4, LAS1L, RAB33B, SPRTN,
BRIP1, ADGRV1, SLX4, ZNF469, KISS1R, MYPN, SLC9A7, ALG2, SLC39A13, RFT1, GORAB, STX1B, C12orf57, RAB39B, CANT1, B3GALT6, PROKR2, TANGO2, NDUFAF6, PTCHD1, VPS13B, ARX, ALG14, BRWD3, CCDC141,
ZNF81, HCN1, PTPRQ, FEZF1, USP27X, GDF6, CHCHD10

Score below 0.1, mostly text-mined (2):
ALDH18A1 PDPN

UMLS: C0016202
